# energy transducer activity

Organism: Escherichia coli K-12
Source: Gene Ontology annotations
Aspect: molecular function
Evidence codes: IBA biological aspect of ancestor; IDA direct assay; IEA electronic annotation; IMP mutant phenotype; TAS traceable author statement

The biological transducer activity that accepts energy and converts it to another form, often by transfer to another molecule within the cell.

Genes annotated directly (3):
- exbD (Ton complex subunit ExbD): enables, IMP PMID:12193634; IMP PMID:7642501
- exbB (Ton complex subunit ExbB): enables, IMP PMID:12193634; IMP PMID:7642501
- tonB (Ton complex subunit TonB): enables, IDA PMID:6768753; TAS PMID:8144488; IDA PMID:9159515; IEA; 1 more

Identifier: GO:0031992
Parent terms: is a molecular transducer activity
